Organism: Homo sapiens
Source: Orphanet rare diseases and associated genes

Associated genes (1):
- PIEZO2 (piezo type mechanosensitive ion channel component 2): disease-causing germline mutation(s), PMID:24726473

Disease: Gordon syndrome
Gordon syndrome, also known as distal arthrogryposis type 3, is an extremely rare multiple congenital malformation syndrome characterized by congenital contractures of hand and feet with variable degrees of severity of camptodactyly, clubfoot and, less frequently, cleft palate. Intelligence is normal but in some cases, additional abnormalities, such as short stature, kyphoscoliosis, ptosis, micrognathia, and cryptorchidism may also be present. Gordon syndrome, Marden-Walker syndrome and arthrogryposis with oculomotor limitation and electroretinal anomalies clinically and genetically overlap, and could represent variable expressions of the same condition.
Identifier: ORPHA:376
Parent terms: is a Orofacial clefting syndrome; is a Multiple congenital anomalies/dysmorphic syndrome without intellectual disability; is a Distal arthrogryposis; is a Genetic multiple congenital anomalies/dysmorphic syndrome without intellectual disability
